diacylglycerol biosynthetic process
Homo sapiens, Gene Ontology annotations

The chemical reactions and pathways resulting in the formation of diacylglycerol, a glyceride in which any two of the R groups (positions not specified) are acyl groups while the remaining R group can be either H or an alkyl group.

Identifier: GO:0006651
Synonyms: diacylglycerol anabolism; diacylglycerol biosynthesis; diacylglycerol formation; diacylglycerol synthesis; diglyceride biosynthesis
Parent terms: is a diacylglycerol metabolic process; is a acylglycerol biosynthetic process
Aspect: biological process
Evidence codes: IBA biological aspect of ancestor; IEA electronic annotation; IMP mutant phenotype; ISS sequence or structural similarity; TAS traceable author statement

Genes annotated directly (7):
- GPAM (glycerol-3-phosphate acyltransferase, mitochondrial): involved in, ISS
- MOGAT1 (monoacylglycerol O-acyltransferase 1): involved in, IBA
- PNPLA2 (patatin like domain 2, triacylglycerol lipase): involved in, ISS
- PLA2G15 (phospholipase A2 group XV): involved in, ISS; IEA
- MOGAT2 (monoacylglycerol O-acyltransferase 2): involved in, IBA
- PLCE1 (phospholipase C epsilon 1): involved in, TAS PMID:11022047; IMP PMID:29058690
- DGAT2 (diacylglycerol O-acyltransferase 2): involved in, ISS; IEA
